Abnormal soft palate morphology
Homo sapiens, Human Phenotype Ontology gene annotations

An abnormality of the soft palate.

Identifier: HP:0100736
Synonyms: Abnormality of the muscular palate; Abnormality of the soft palate; Abnormality of the velum; Abnormality of the velum palatinum
Parent terms: is a Abnormal palate morphology
Child terms with annotated genes: Abnormal uvula morphology (209); Cleft soft palate (62); Velopharyngeal insufficiency (35)

Genes with this phenotype in their diseases (3):
- SERPING1 (serpin family G member 1): Hereditary angioedema type 1 (ORPHA:100050, occasional)
- CHD7 (chromodomain helicase DNA binding protein 7): CHARGE syndrome (ORPHA:138, frequent)
- SEMA3E (semaphorin 3E): CHARGE syndrome (ORPHA:138, frequent)

Further genes annotated to more specific terms (277):
ADA2, AEBP1, ALG3, ALG9, AMER1, AMMECR1, AMOTL1, ARHGAP29, ARHGEF38, ARMC9, ASPH, ATP6V1B2, B3GALNT2, B4GALT7, B4GAT1, B9D2, BCOR, BGN, BICRA, BIN1, BMP4, BRCA1, BRCA2, BRIP1, BUB1,
CDC45, CDC6, CDH1, CDH11, CDON, CDT1, CHD4, COBLL1, COL11A1, COL11A2, COL2A1, COL4A1, CRIPTO, CRPPA, CTNNB1, CUL3, DAG1, DDX3X, DDX59, DGCR2, DGCR6, DGCR8, DHCR24, DHCR7, DISP1,
DLG1, DLG3, DLK1, DLL1, DLX4, DONSON, DST, DVL1, DYRK1A, EDN1, EFEMP1, EIF4A3, ERCC4, ERI1, ESS2, EYA1, FAAP100, FANCA, FANCB, FANCC, FANCD2, FANCE, FANCF, FANCG, FANCI,
FANCL, FANCM, FBXO11, FGF10, FGF8, FGFR1, FGFR2, FGFR3, FILIP1, FKBP14, FKRP, FKTN, FLNA, FOXH1, FOXI3, FTO, GAS1, GATA1, GJA5, GJA8, GLI2, GLI3, GMNN, GNAI3, GNB2,
GRHL3, H4C5, HAAO, HEATR3, HNRNPK, HYAL1, HYLS1, IFT140, IGBP1, INTS11, IPO8, IRF6, ITGAV, KAT6B, KCNH1, KCNK9, KCNN3, KCTD1, KDM2B, KDM6A, KDM6B, KIF14, KIF7, KMT2C, KMT2D,
LARGE1, MAD2L2, MAP3K7, MED12, MED16, MEG3, METTL23, MSL2, MSX1, MSX2, MYL11, MYMX, NECTIN1, NEK1, NODAL, NONO, NXN, ORC1, ORC4, ORC6, PALB2, PAN2, PDGFRA, PGAP1, PGAP2,
PGAP3, PGM1, PI4KA, PIEZO2, PIGL, PIGO, PIGV, PIGW, PIGY, PLCB4, PLCH1, POGZ, POLA1, POLR3A, POMGNT1, POMGNT2, POMK, POMT1, POMT2, PPP1CB, PRR12, PSMD12, PTCH1, PTDSS1, RAD21,
RAD51, RAD51C, RAI1, RECQL4, RFWD3, RFX7, RIC1, RLIM, RNU4-2, RNU4ATAC, ROR2, RPL11, RPL15, RPL18, RPL26, RPL27, RPL31, RPL35, RPL35A, RPL5, RPL8, RPL9, RPS10, RPS15A, RPS17,
RPS19, RPS20, RPS23, RPS24, RPS26, RPS27, RPS28, RPS29, RPS7, RTL1, RXYLT1, RYR1, SATB2, SCNM1, SEC23A, SELENOI, SEPHS1, SEPTIN9, SF3B4, SHH, SHMT2, SIAH1, SIX1, SIX3, SKIC3,
SLC25A19, SLC39A13, SLX4, SMAD2, SMAD3, SMAD4, SMARCD1, SMC1A, SMCHD1, SMPD4, SMS, SNRPB, SNRPN, SON, SPEG, SPTBN1, STAC3, STAG2, STIL, SUPT16H, TAF11, TAF4, TBCE, TBX1, TBX22,
TBX5, TCOF1, TCTN3, TGDS, TGFB2, TGFB3, TGFBR1, TGFBR2, TGIF1, THOC6, TP63, TSR2, TTN, TUBB6, TWIST1, TWIST2, TXNL4A, UBB, UBE2T, USP9X, WDR35, XRCC2, XYLT1, ZEB2, ZIC2,
ZPR1, ZSWIM6
